Organism: Mus musculus
Source: Enrichr library MGI Mammalian Phenotype 2017
Set type: genes associated with a phenotype

Genes (37):
Casr, Enpp1, Cyp27a1, GULOP, Stimate, Cdkal1, Slc34a1, Traf6, Slc20a2, Gatm, Men1, Cc2d1b, Kcnk1, Umod, Atp6v1h, Cyp2r1, Cyp27b1, Jak1, Drg2, Dpp9, Gcm2, Cyp17a1, Scube3, Nherf1, Gna11,
Csf1, Fgf23, Gpsm1, Trpv5, Dnal4, Phex, Slc5a2, Slc34a2, Gnas, Dmp1, Gpc5, Fam20c

Gene list: MP:0000198 decreased circulating phosphate level
